microRNA set: Kaposi's sarcoma
Species: Mus musculus
Database: miEAA, MNDR mature

microRNAs (3):
- mmu-miR-15a-5p
- mmu-miR-15b-5p
- mmu-miR-221-3p
